Organism: Homo sapiens
Source: Probes & Drugs

Targets (6):
- RAMP2 (receptor activity modifying protein 2): cellular pActivity 10.19
- RAMP1 (receptor activity modifying protein 1): cellular pActivity 7.63
- CALCRL (calcitonin receptor like receptor): cellular pActivity 7.63
- GLP1R (glucagon like peptide 1 receptor): agonist
- CALCR (calcitonin receptor): agonist; biochemical pActivity 8.83; cellular pActivity 9.82
- RAMP3 (receptor activity modifying protein 3): biochemical pActivity 9.94; cellular pActivity 10.53

Compound: PRAMLINTIDE
